# Tendon stem/progenitor cell, Hind limb

Organism: Mus musculus
Source: CellMarker 2.0
Tissue: Hind limb
Condition: normal

Marker genes (3):
- Mcam (melanoma cell adhesion molecule): experiment (PMID 34996891)
- Nes (nestin): experiment (PMID 34996891)
- Thy1 (thymus cell antigen 1, theta): experiment (PMID 34996891)

Papers: Single cell analysis reveals inhibition of angiogenesis attenuates the progression of heterotopic ossification in Mkx -/- mice. Bone research 2022 (PMID 34996891)
